GO term: establishment or maintenance of actin cytoskeleton polarity
Species: Sus scrofa
Database: Gene Ontology annotations
Description: Any cellular process that results in the specification, formation or maintenance of polarized actin-based cytoskeletal structures.
Identifier: GO:0030950
Parent terms: is a actin cytoskeleton organization; is a establishment or maintenance of cytoskeleton polarity
Aspect: biological process
Evidence codes: IEA electronic annotation; IMP mutant phenotype; ISS sequence or structural similarity

Genes annotated directly (3):
- AQP1 (aquaporin 1): involved in, IEA; ISS
- ARHGAP35 (Rho GTPase activating protein 35): involved in, IEA
- RHOA (ras homolog family member A): involved in, IMP (occurs in oocyte) PMID:25485583
